# leukemia

Organism: Saccharomyces cerevisiae S288C
Source: Alliance of Genome Resources disease annotations
Evidence codes: IEA electronic annotation; IMP mutant phenotype; ISS sequence or structural similarity

A cancer that affects the blood or bone marrow characterized by an abnormal proliferation of blood cells.

Associated genes (14):
- GRE3 (trifunctional aldehyde reductase/xylose reductase/glucose 1-dehydrogenase (NADP(+))): implicated via orthology, IEA based on AKR1C3 (Hsa)
- SRO77 (putative Rab GTPase-binding protein SRO77): implicated via orthology, IEA based on l(2)gl (Dme)
- CUP9 (Cup9p): implicated via orthology, IEA based on unc-62 (Cel) | implicated, ISS based on PKNOX1 (Hsa) PMID:25860149
- SRO7 (Rab GTPase-binding protein SRO7): implicated via orthology, IEA based on l(2)gl (Dme)
- TEL1 (DNA-binding protein kinase TEL1): implicated via orthology, IEA based on Atm (Rno)
- GCY1 (glycerol 2-dehydrogenase (NADP(+)) GCY1): implicated via orthology, IEA based on AKR1C3 (Hsa)
- FAA2 (medium-chain fatty acid-CoA ligase FAA2): implicated via orthology, IEA based on ACSL6 (Hsa)
- DOT1 (histone methyltransferase DOT1): implicated, IMP PMID:33479126; ISS based on DOT1L (Hsa) PMID:33479126
- RAS1 (Ras family GTPase RAS1): implicated via orthology, IEA based on Ras85D (Dme)
- TUB3 (alpha-tubulin TUB3): implicated, ISS based on TUBA1B (Hsa) PMID:25860149
- GTT2 (glutathione transferase GTT2): implicated via orthology, IEA based on GSTT1 (Hsa)
- YPR1 (trifunctional aldehyde reductase/carbonyl reductase (NADPH)/glucose 1-dehydrogenase (NADP(+)) YPR1): implicated via orthology, IEA based on AKR1C3 (Hsa)
- RAS2 (Ras family GTPase RAS2): implicated via orthology, IEA based on Ras85D (Dme)
- YJR096W (aldo-keto reductase superfamily protein): implicated via orthology, IEA based on AKR1C3 (Hsa)

Further genes annotated to more specific terms (71):
- ADK2 (adenylate kinase ADK2)
- ADP1 (putative ATP-dependent permease ADP1)
- APC2 (anaphase promoting complex subunit 2)
- BAS1 (Bas1p)
- BDF1 (chromatin-binding protein BDF1)
- BDF2 (Bdf2p)
- CBF5 (pseudouridine synthase CBF5)
- CDC21 (thymidylate synthase)
- CTS2 (putative chitinase)
- CYC8 (transcription regulator CYC8)
- DAL80 (Dal80p)
- DFR1 (dihydrofolate reductase)
- EMI2 (putative glucokinase)
- EMP70 (Emp70p)
- EST2 (telomerase reverse transcriptase)
- GAT1 (Gat1p)
- GLK1 (glucokinase)
- GLR1 (glutathione-disulfide reductase GLR1)
- GLT1 (glutamate synthase (NADH))
- GUA1 (GMP synthase (glutamine-hydrolyzing))
- GZF3 (Gzf3p)
- HAM1 (nucleoside triphosphate pyrophosphohydrolase HAM1)
- HDA1 (histone deacetylase HDA1)
- HHO1 (histone H1)
- HMX1 (Hmx1p)
- HSH155 (U2 snRNP complex subunit HSH155)
- HXK1 (hexokinase 1)
- HXK2 (hexokinase 2)
- IDP1 (isocitrate dehydrogenase (NADP(+)) IDP1)
- IDP2 (isocitrate dehydrogenase (NADP(+)) IDP2)
- IDP3 (isocitrate dehydrogenase (NADP(+)) IDP3)
- IRA1 (GTPase-activating protein IRA1)
- IRA2 (Ras GTPase activating protein IRA2)
- JHD1
- MET12 (methylenetetrahydrofolate reductase (NAD(P)H) MET12)
- MET13 (methylenetetrahydrofolate reductase (NAD(P)H) MET13)
- MHT1 (S-adenosylmethionine-homocysteine S-methyltransferase MHT1)
- NGK1 (hexokinase)
- NPL3 (mRNA-binding protein NPL3)
- NUP100 (FG-nucleoporin NUP100)
- NUP116 (FG-nucleoporin NUP116)
- NUP145 (nucleocytoplasmic transporter NUP145)
- PGI1 (glucose-6-phosphate isomerase)
- PLC1 (phosphatidylinositol phospholipase C)
- PRP8 (U4/U6-U5 snRNP complex subunit PRP8)
- PTP1 (tyrosine protein phosphatase PTP1)
- RAD10 (DNA repair protein RAD10)
- RAD3 (TFIIH/NER complex ATP-dependent 5'-3' DNA helicase subunit RAD3)
- RPD3 (histone deacetylase RPD3)
- RPL10 (60S ribosomal protein uL16 RPL10)
- RPL11A (60S ribosomal protein uL5 RPL11A)
- RPL11B (60S ribosomal protein uL5 RPL11B)
- RPL5 (60S ribosomal protein uL18 RPL5)
- RPS15 (40S ribosomal protein uS19 RPS15)
- SCH9 (serine/threonine protein kinase SCH9)
- SME1 (mRNA splicing protein SME1)
- SOD2 (superoxide dismutase SOD2)
- STE4 (G protein subunit beta)
- STE6 (ATP-binding cassette a-factor transporter STE6)
- TEP1 (putative phosphatidylinositol-3,4,5-trisphosphate 3-phosphatase)
- TMN2 (Tmn2p)
- TOP2 (DNA topoisomerase 2)
- TRE1 (Tre1p)
- TRE2 (putative zinc metalloprotease)
- TSR1 (small subunit rRNA maturation protein TSR1)
- UBP12 (putative ubiquitin-specific protease UBP12)
- ULP2 (SUMO protease ULP2)
- VPS70 (putative zinc metalloprotease)
- YAP1801 (Yap1801p)
- YAP1802 (Yap1802p)
- YCF1 (ATP-binding cassette glutathione S-conjugate transporter YCF1)

Identifier: DOID:1240
Synonyms: leucocythaemia; leucocythaemias; leucocythemia; leucocythemias; leukemias
Parent terms: is a hematologic cancer; is a Neoplasms by Histologic Type
Child terms with annotated genes: chronic leukemia (1); lymphoid leukemia (52); myeloid leukemia (43); polycythemia vera (1)
